LINC00974 (long independently transcribed non-coding RNA 974)
Homo sapiens, LncTarD

Positively regulated targets (2):
- CDK6 (cyclin dependent kinase 6): Gastric cancer, transcriptional regulation, cell cycle(+);cell proliferation(+); PMID 31596614
- KRT19 (keratin 19): Hepatocellular carcinoma, ceRNA(miR-642a-5p), cell growth(-);cell metastasis(-); PMID 25476897

Negatively regulated targets (4):
- alpha-1 type I collagen: Oral submucous fibrosis, cell viability(+);TGF-beta/SMAD signaling pathway(+); PMID 30447113
- alpha-SMA: Oral submucous fibrosis, cell viability(+);TGF-beta/SMAD signaling pathway(+); PMID 30447113
- fibronectin: Oral submucous fibrosis, cell viability(+);TGF-beta/SMAD signaling pathway(+); PMID 30447113
- SMAD2 (SMAD family member 2): Oral submucous fibrosis, cell viability(+);TGF-beta/SMAD signaling pathway(+); PMID 30447113
